Organism: Homo sapiens
Source: Enrichr library Cancer Cell Line Encyclopedia
Set type: genes highly expressed in a cancer cell line relative to other lines
Resource: https://portals.broadinstitute.org/ccle/home

Genes (272):
PPP1R14A, CFHR2, P2RX1, EPB42, HDAC7, LCP2, LST1, TAL1, CLCA1, TNFSF13B, COL25A1, EGFL7, NCBP2, SLC19A1, POU4F1, XK, TRPC2, KCNV1, ATP7B, CA1, EYA3, TCP10L, YIF1B, LOC221442, GCSAML,
PECAM1, CR1, FNDC11, ZNF146, CD207, MESD, HPSE2, SLC5A11, PTGIR, LOC100506014, FXYD7, RFXANK, EIF3K, PTPN5, ZNF254, USF2, AMHR2, AKAP19, CD34, GAB3, AGRP, TMEM272, CDKL1, ARHGAP22, LAMC3,
ROBO2, HBQ1, STARD8, UROD, ICAM5, IL40, KCNK17, RHAG, TFR2, CCR4, PSMD8, CD33, RPAP3, OTOF, VSTM1, MLL4, NAT8B, APOBR, GYPA, ITGAM, SLC27A6, MLC1, PCYT1B, TNFRSF25, UBAC1,
NRROS, EIF2B5, STAB1, GBGT1, ARV1, GCKR, SIGLEC5, TRIM15, NPPC, TBXAS1, ADAMTS14, SOSTDC1, APOE, P2RY14, ARHGAP20, SLC18A2, TMEM91, TRIM10, MATK, HBG2, LOC643201, DLGAP3, RASGRP4, FAM43B, ARMC6,
STON2, LYL1, NFE2, MRPL4, PDCL2, SLC25A48, TLNRD1, SCARF1, MYO16, OSM, GATA2, U2AF1L4, SCAND2P, CKM, MRPS12, WDR62, RUFY1, LOC100507257, MEX3B, COL23A1, FAM124B, ZNF792, UPF2, PDZD8, KCNK6,
MYO1F, CSF2RB, LGALS12, IL23R, DKC1, LOC100506469, GYPE, CD226, LOC388588, ZNF592, ANKRD27, IL12RB2, RHCE, ERMAP, CA8, MYL4, SGCZ, SUCNR1, PRKY, FSTL5, PLCH1, LOC100507194, FCER1A, AHSP, KEL,
AIF1, LDB1, SPTA1, MS4A6A, SIGLEC17P, HYAL3, FAM30A, VSIG4, MED8, PLXNC1, PCYT1A, HBD, GATA1, SH2D1B, ZDHHC19, POLR2I, DPF1, ASMTL-AS1, RASL10A, LOC100287177, GABRE, H4C4, XIRP2, PPHLN1, HBB,
MS4A3, NFKBID, CD84, C6orf163, SIGLEC10, GTPBP3, GCDH, P2RY1, COL6A5, YOD1, MS4A4A, PRKCQ, PPDPFL, ITGA2B, ESAM, TTTY14, RASGRP2, EMID1, RGS18, USP44, GYPB, FCER1G, BTBD1, WNT11, RIPOR3,
DRC7, LOC219731, PICALM, CMTM5, CFAP210, PLA2G6, FARSA, GFI1B, APOL4, LINC01590, TSPAN18, GMPR, ANKRD55, GP1BA, LOC284804, OPA1, CR1L, TIE1, HBBP1, PTGER3, GGT5, NTRK1, SDHAF1, TXK, HAPLN4,
ACKR1, ERG, ZFY, TYROBP, CD3D, SYCP2L, KLF1, KDM4A, ANK1, CASP3, TMEM41A, PLXNA4, ARMH1, UTY, ZNF529, C14orf39, SEC14L5, ALAS2, MYLK4, PAK2, RHD, ICAM4, MPIG6B, LOC100506597, ANKLE1,
WDR73, COLEC11, CDH26, PLVAP, LEPR, LOC100506025, RBPMS2, LOC100507226, STAT5A, XXYLT1, PSMG1, TSNAXIP1, DYNLT5, GP6, CFP, LOC646214, PRG2, CTNNBL1, GATAD2A, TFEC, ANGPT2, HYMAI

Gene list: TF1 HAEMATOPOIETIC AND LYMPHOID TISSUE
